microRNA set: Klhl24
Species: Mus musculus
Database: miEAA, miRTarBase mature

microRNAs (9):
mmu-miR-297a-5p, mmu-miR-3064-5p, mmu-miR-129-2-3p, mmu-miR-3085-3p, mmu-miR-340-5p, mmu-miR-1264-3p, mmu-miR-568, mmu-miR-24-3p, mmu-miR-129-1-3p
